Organism: Mus musculus
Source: Gene Ontology annotations
Aspect: molecular function
Evidence codes: IEA electronic annotation; ISO sequence orthology

Genes annotated directly (1):
- Taf1 (TATA-box binding protein associated factor 1): enables, ISO

Genes annotated directly: enables, IEA; ISO (6):
- Gtf2a1
- Tbp (TATA box binding protein)
- Ar (androgen receptor)
- Gtf2f1
- Drap1 (DR1 associated protein 1)
- Gtf2a2

Further genes annotated to more specific terms (19):
Esr1 Ruvbl2 Nolc1 Ruvbl1 Fbl Edf1 Crebbp Ercc1 Ahr Trp53 Tcf4 Ercc4 Nop58 Znhit6 Foxf2 Hnrnpu Taf7 Ctdp1 Gtf2e2

GO term: RNA polymerase II general transcription initiation factor binding
Binding to a basal RNA polymerase II transcription factor, any of the factors involved in formation of the preinitiation complex (PIC) by RNA polymerase II and defined as a basal or general transcription factor.
Identifier: GO:0001091
Synonyms: RNA polymerase II basal transcription factor binding
Parent terms: is a RNA polymerase II complex binding; is a general transcription initiation factor binding
Child terms with annotated genes: TFIIB-class transcription factor binding (6); TFIID-class transcription factor complex binding (10); TFIIF-class transcription factor complex binding (2); TFIIH-class transcription factor complex binding (3)
